Organism: Homo sapiens
Source: ChEA3 tissue library, heart
Content: genes co-expressed with the factor in samples of this tissue

Co-expressed genes (300):
DPPA2, LARGE2, RP11-240B13.2, ECEL1, LHFPL4, CPNE9, NANOGP2, POU5F1, CARMIL2, CYP2S1, UTF1, CALB1, ZDHHC22, CBLC, ALPG, FA2H, CRIPTO3, CKMT1A, KIF5A, TERT, CRYGEP, GLDC, CLN8, MAD2L2, MAGEA4,
GRB7, KRTCAP3, AC104131.1, SEPHS1, FAM120A2P, CARMIL3, PHC1, CAMKV, EPHA1, CRIPTO, SYT6, PDZD4, ECEL1P1, GABRQ, PABPC1L2B, FAM220CP, MEIOB, GUCA1A, MATK, TMEM125, FCHO1, HRH3, DNMT3B, ZNF296, HTR2C,
C13orf42, CKMT1B, RPSAP28, HES3, CNMD, PMAIP1, SOX2, KLK13, RP11-759L5.2, ZSCAN10, RP11-214N15.5, PCSK9, DPPA5, ETV4, DPEP3, VSTM2B, FGF19, HTR3A, RP11-640N20.6, RHOV, TMEM132D, FAM131B, MT1G, VASH2, FBXL16,
HHLA1, USP44, EEF1A1P17, EPHX3, PALM3, FGF4, TUBB8P7, MFSD6L, MEF2B, RPL4P3, RP11-389O22.4, DAZL, AC016577.1, EEF1A1P27, RP11-307I14.2, PIM2, PRKCG, SCGB3A2, RP11-104D3.2, RP11-388B24.4, C19orf84, CD19, RP3-406A7.1, EGR4, NMU,
EEF1A1P15, FOXH1, AP1M2, BHLHE23, RPL10L, RPS23P7, ACTL6B, POTEKP, KLK8, P2RX2, ABHD12B, CRYBG2, ADGRG5, RPS15AP25, NLRP7, RP11-229A12.2, C1QL2, SYN3, LEFTY1, PRR35, NLRP2, ZDHHC19, RP11-166J22.1, CILP2, UNC5A,
CCDC92B, ANKRD24, CRB3, GABRA5, PNMA5, RP11-440K22.1, KCNG3, RPSAP11, L1TD1, RASAL1, PNPLA5, FOXB1, CTD-2061E19.1, HMGA1P6, RP11-543B16.2, C2CD4C, CD164L2, UBBP4, AC114755.4, CLDN3, TUBB8, CFAP95, AC104076.2, KDF1, CLDN7,
CRYGD, KRT8P5, DBNDD1, GDPD2, ERAS, ZFP42, AC068137.13, RP11-126D17.1, SLC25A3P1, CTB-85P21.1, PLAAT5, NANOGP1, PIPOX, FRAT2, CLDN6, CTD-2537I9.19, RP11-313E4.1, FXYD7, JPH4, AC108039.1, ELMO3, RP11-204K16.1, AC006445.6, RP11-109P14.8, UCMA,
RP11-343B5.1, FBXO2, GLS2, RPL18P13, ZNF398, KCNQ2, DMRTB1, RTBDN, ALDOAP2, VRTN, NPM1P50, CRABP1, ACTBP2, PRSS8, RBM46, HTR6, RP11-28P17.3, RP11-490K7.1, DCAF12L1, NKX1-2, UBBP1, RPL7AP38, RPS4XP21, HTR1D, BRSK2,
SUSD3, RPL39L, CYP2A13, RP11-481K9.4, SLC4A11, RPL34P33, RP11-329A14.2, SNCB, EEF1A1P38, GAPDHP65, C1orf94, DRAXIN, RPL7P5, KREMEN2, RTP1, TNFRSF8, RTN4R, RP11-347C18.1, RPS8P3, MROH3P, SYNGR3, GNG4, AC009413.2, RPL10P1, RP11-543E8.2,
RP4-803A2.1, ZNF589, DRD4, RP1-182O16.1, RP11-277E18.2, PADI3, NPAS1, RPSAP25, UNC13A, LSR, FOXA3, SLC7A3, RPS15AP9, RP11-296A18.5, TAFA5, GAPDHP51, RPL17P51, POU5F1P3, EEF1A1P7, ACTG1P21, PDCL2, SEMA6A, RPLP1P11, RP11-92C4.4, RPL12P21,
NR1I2, RP11-538P18.1, SOX15, RP11-804H8.5, GALNT3, RP3-486I3.4, RP11-356M20.1, ALDOAP1, RP11-829H16.2, PIF1, CLIC1P1, ASS1P6, CTC-458A3.1, TEX19, TCERG1L, TERF1, SALL2, SULT4A1, MAGEA2B, NUTM1, POU3F1, GRIK5, ADD2, POU5F1P4, EEF1A1P12,
EFNA3, RP11-44N17.1, RP11-305L7.5, RP4-570O12.2, RPS17P2, SCNN1G, CAPG, DDIT4, GPR143, SYT3, SHISA7, RPL36AP6, TTYH1, M1AP, HSP90AB1, TTLL6, AF131215.1, SPINT1, GDAP1L1, AC099535.4, TUBB4A, RP11-85G20.2, AC007326.1, EEF1A1P24, PHF21B

Transcription factor: NANOGP8 (Nanog homeobox retrogene P8)
